GO term: ADP-specific glucokinase activity
Species: Mus musculus
Database: Gene Ontology annotations
Description: Catalysis of the reaction: ADP + D-glucose = AMP + D-glucose 6-phosphate.
Identifier: GO:0043843
Parent terms: is a kinase activity; is a phosphotransferase activity, alcohol group as acceptor
Aspect: molecular function
Evidence codes: IBA biological aspect of ancestor; IDA direct assay; IEA electronic annotation; ISO sequence orthology

Genes annotated directly (1):
- Adpgk (ADP-dependent glucokinase): enables, IDA PMID:26555263; IEA; IBA; ISO; 1 more
